# regulation of cytokinesis

Organism: Aspergillus nidulans FGSC A4
Source: Gene Ontology annotations
Aspect: biological process
Evidence codes: IBA biological aspect of ancestor; IEA electronic annotation

Any process that modulates the frequency, rate or extent of the division of the cytoplasm of a cell and its separation into two daughter cells.

Genes annotated directly (2):
- ANIA_05815 (aurora family serine/threonine-protein kinase): involved in, IBA; IEA
- ANIA_06288 (protein mobA): involved in, IEA

Further genes annotated to more specific terms (12):
- ANIA_02459 (protein sepK)
- bimG
- ANIA_07206 (Ras family GTPase TEM1)
- ANIA_02766 (1-phosphatidylinositol-4-phosphate 5-kinase)
- ANIA_09413 (protein byrA)
- kin1 (protein kin1)
- ANIA_00655 (protein sepM)
- ANIA_04314 (uncharacterized protein)
- ANIA_10942 (WD40 repeat domain-containing protein)
- ANIA_05822 (tyrosine protein kinase SWE1)
- cdcA (phosphoprotein phosphatase CDC14)
- ANIA_08751 (serine/threonine-protein kinase sidB)

Identifier: GO:0032465
Synonyms: regulation of cell cycle cytokinesis
Parent terms: is a regulation of cell cycle process; is a regulation of cell division
Regulates: regulates cytokinesis
Child terms with annotated genes: negative regulation of cytokinesis (4); positive regulation of cytokinesis (5); regulation of mitotic cytokinesis (12)
